Loose Skin MP:0005421
Mus musculus, Enrichr library MGI Mammalian Phenotype Level 4 2024

Set type: genes associated with a phenotype
Resource: http://www.informatics.jax.org/

Genes (16):
- Hap1 (huntingtin-associated protein 1)
- Atox1 (antioxidant 1 copper chaperone)
- Cacna1s (calcium channel, voltage-dependent, L type, alpha 1S subunit)
- Dcn (decorin)
- Dpt (dermatopontin)
- Efemp1 (epidermal growth factor-containing fibulin-like extracellular matrix protein 1)
- Efemp2 (epidermal growth factor-containing fibulin-like extracellular matrix protein 2)
- Fbln5 (fibulin 5)
- Hr (Hr, lysine demethylase and nuclear receptor corepressor)
- Jup (junction plakoglobin)
- Loxl1 (lysyl oxidase-like 1)
- Lum (lumican)
- Mmp14 (matrix metallopeptidase 14 (membrane-inserted))
- Ppib (peptidylprolyl isomerase B)
- Psen1 (presenilin 1)
- Tcf15 (transcription factor 15)
